PD137274
Homo sapiens, Probes & Drugs

Targets (4):
- EGFR (epidermal growth factor receptor): covalent; biochemical pActivity 7.92; cellular pActivity 8.31
- ERBB2 (erb-b2 receptor tyrosine kinase 2): covalent; biochemical pActivity 7.46; cellular pActivity 7.46
- ERBB4 (erb-b2 receptor tyrosine kinase 4): covalent; biochemical pActivity 7.37; cellular pActivity 7.37
- JAK3 (Janus kinase 3): cellular pActivity 5.77
